Disease: Spermatocytic seminoma
Species: Homo sapiens
Database: DisGeNET, all sources
UMLS: C0334517
Class: Neoplastic Process

Score 0.1 to 0.3 (2):
HRAS FGFR3

Score below 0.1, mostly text-mined (7):
- DMRT1 (doublesex and mab-3 related transcription factor 1)
- NR5A1 (nuclear receptor subfamily 5 group A member 1)
- POU2F2 (POU class 2 homeobox 2)
- SLC22A2 (solute carrier family 22 member 2)
- QPCT (glutaminyl-peptide cyclotransferase)
- DDX4 (DEAD-box helicase 4)
- SAGE1 (sarcoma antigen 1)
